PMC7047255 F7
Homo sapiens, Enrichr library PFOCR Pathways 2023

Study: PMC7047255
Set type: genes read from a pathway figure of a published paper
Resource: https://pfocr.wikipathways.org/

Genes (19):
GLI3, SMAD4, MSC, SMO, HIP1, RUNX2, SPP1, CCN2, MSX2, BGLAP, BMPR2, GLI1, SMAD5, BGLAP2, PTCH1, SMAD1, BGLAP3, GSK3B, SP7
